Transcription factor: ADNP (activity dependent neuroprotector homeobox)
Species: Homo sapiens
Database: ChEA3, GTEx co-expression library
Content: the 300 genes whose expression follows the factor's most closely across GTEx samples

Co-expressed genes (300):
EP300, TASOR, CDK13, SNRNP200, RBBP4, MGA, EP400, SUPT16H, SMARCAD1, SETD2, RBBP6, HUWE1, BIRC6, SMC3, KHSRP, PRPF8, TRRAP, NUP160, CNOT1, ARID1A, TPR, NSD1, DHX9, TEX10, CAND1,
YLPM1, PRRC2C, HNRNPU, SART3, CHD4, ZNF525, NIPBL, ZSCAN12, U2SURP, RALGAPB, SON, NUP205, BPTF, EDRF1, ZC3H11A, PPP4R3A, ZNF236, PRPF40A, USP1, USP7, SCAF8, CAPRIN1, BRD2, SFPQ, HNRNPK,
CCAR1, RAD50, PMS1, XPO1, VIRMA, GTF3C4, EHMT1, RBM26, METTL14, ILF3, TASOR2, UBR5, ZNF518A, ZNF280C, NUCLEOLIN, KMT2C, ZNF207, SETX, GCN1, HEATR1, NCOA5, MARCHF2, ZNF736, MSH6, QRICH1,
GPBP1L1, KRIT1, KDM2A, MLLT10, ZBTB35, DDX42, MBTD1, ARFGEF1, HDAC2, ACIN1, SRCAP, CDK12, ZNF318, CDC23, BRD1, CREBBP, TXLNA, CAD, PUM2, BCLAF1, ARL8A, QSER1, RFWD3, SIN3A, AMMECR1L,
DIS3, GIGYF2, MKS1, ARID2, THUMPD1, ZNF507, NOL8, SETD1A, TCF3, UBAP2L, UBXN7, FAF2, METTL16, AQR, INTS14, SUZ12, SMARCA5, S100PBP, DCAF17, KNTC1, SMC6, ZNF292, SETDB1, ZMYM2, XRCC6,
WDR33, ACTL6A, TRIM28, PRKDC, TRIP12, HNRNPUL1, NCOR1, HNRNPM, ZMYM4, WAPL, SMARCC1, PDCD11, ZNF202, WDR11, SASS6, ZSCAN25, DIDO1, TRMT5, GEMIN4, POLR1B, PRP4K, KDM1A, CTDSPL2, WDR75, LATS1,
ZNF567, USP34, ZMYM1, CHD8, PALB2, CEP192, DHX15, MAP3K4, SF3B1, SBNO1, RRP1B, IRAK1BP1, RSPRY1, INTS2, U2AF2, NUMA1, BTBD7, JRKL, ANKHD1, HNRNPH1, CMTR2, LSM14A, NUP62, TBCCD1, ERMARD,
ZC3H4, AASDH, PIP5K1A, ZBTB39, ESCO1, NFRKB, SF3B3, GTF3C3, ZNF609, BAZ2A, FANCM, SYNCRIP, PABPC1, SRSF11, ZBTB26, CMTR1, WDR35, ZNF502, MORC2, BOD1L1, HNRNPA2B1, MSH5, SREK1, SS18, GTF2H1,
TAF1, PPWD1, MDN1, ZNF599, GTF3C2, MDC1, G3BP1, TARDBP, LRRC41, NEMP1, MALINC1, ERI2, EIF4G2, PCF11, NUP107, ANKLE2, SETDB2, GMPS, MIS18A, ZNF28, ZNF624, CSNK1G1, EWSR1, PPIG, SLTM,
CTR9, REST, HAUS3, XPO5, BDP1, BORCS8, PBRM1, PDS5A, HNRNPA3, BLOC1S1, THOC2, KAT6B, SETD4, RASA1, IFT70B, SCAF4, TAF2, UBR4, CSE1L, ZSCAN29, PAQR7, MYO9A, NDUFB8, ZNF345, RAD17,
MBD1, TAF4, CCNT1, MED23, UBN2, ZNF268, YTHDC2, SF3A1, YTHDF2, TOMM40L, REX1BD, ZZZ3, USP42, TANGO2, UTP20, SRRM1, TPP2, RPL7A, SHPRH, EDC3, SUDS3, COMMD9, UBAP2, ZBTB1, SCML2,
IDH3G, TBP, TBC1D32, TRAPPC8, PLEKHG4, SF3B2, ZNF572, NPM1, CPSF6, UBE2Z, TIAL1, SEC22A, ZNF311, IFT74, TRIM13, CNOT6, EDRF1-AS1, APPBP2, RYK, ZCCHC8, HMGXB4, EEF1G, STT3B, KPNB1, ZFP62
